Organism: Rattus norvegicus
Source: miEAA, miRWalk GO mature

microRNAs (3):
- rno-miR-1-3p
- rno-miR-206-3p
- rno-miR-320-3p

microRNA set: GO0035630 bone mineralization involved in bone maturation
